# toxin resistance: normal

Organism: Candida albicans SC5314
Source: Candida Genome Database phenotype annotations

The level of resistance to toxins, poisonous compounds that are produced by cells or organisms.

Genes whose perturbation gives this phenotype (1):
- TRK1 (Trk1p): null, heterozygous diploid, classical genetics, human beta-defensins PMID:16377704
